congenital myopathy 8
Caenorhabditis elegans, Alliance of Genome Resources disease annotations

A congenital myopathy that is characterized by hypotonia and delayed motor development apparent from infancy or childhood, resulting in difficulties walking or loss of ambulation within the first few decades and that has material basis in heterozygous mutation in the ACTN2 gene on chromosome 1q43. Heterozygous mutation in the ACTN2 gene can also cause distal myopathy-6 (MPD6), which shows later onset and is less severe.

Identifier: DOID:0081342
Synonyms: CMYO8; CMYP8; Congenital Myopathy with Structured Cores and Z-Line Abnormalities; MSCD; MULTIPLE STRUCTURED CORE DISEASE; MYOCOZ
Parent terms: is a autosomal dominant disease; is a congenital myopathy
Evidence codes: IEA electronic annotation

Associated genes (1):
- atn-1 (Alpha-actinin, sarcomeric): implicated via orthology, IEA based on ACTN2 (Hsa)
